Phenotype: Anterior tibial bowing
Species: Homo sapiens
Database: Human Phenotype Ontology gene annotations
Description: An abnormal anterior bending or curvature of the tibia.
Identifier: HP:0006390
Synonyms: Anterior bowing of tibia; Saber shin; Saber tibia; Sabre shin
Parent terms: is a Tibial bowing

Genes with this phenotype in their diseases (2):
- SATB2 (SATB homeobox 2): chromosome 2q32-q33 deletion syndrome (OMIM:612313, 1/1)
- SOX9 (SRY-box transcription factor 9): campomelic dysplasia (OMIM:114290, 1/5)
